Organism: Rattus norvegicus
Source: PathWhiz, Enrichment Map gene sets
Note: members projected from human orthologs

Genes (10):
Slc25a20, Pex13, Crot, Pex14, Acsl1, Abcd1, Abcd2, Cpt2, Crat, Pex11g

Pathway: Beta Oxidation of Very Long Chain Fatty Acids
Identifier: PW000161
